Vibratory urticaria
Homo sapiens, Orphanet rare diseases and associated genes

Vibratory urticaria is a rare, genetic urticaria characterized by the development of localized, short-lasting (resolving within 1 hour), pruritic, erythematous, edematous hives in response to repetitive frictional or vibratory stimulation of the skin, which in some cases is accompanied by facial flushing, headache or the sensation of a metallic taste. Concomitant local mast cell degranulation and increased histamine serum levels are additional typical findings.

Identifier: ORPHA:493342
Parent terms: is a Genetic urticaria; is a Rare urticaria

Associated genes (1):
- ADGRE2 (adhesion G protein-coupled receptor E2): disease-causing germline mutation(s) (gain of function), PMID:26841242
